# Lysine degradation

Organism: Mus musculus
Source: Enrichr library KEGG 2019 Mouse
Set type: genes taking part in a curated pathway
Resource: https://www.kegg.jp/

Genes (59):
- Aldh1b1 (aldehyde dehydrogenase 1 family, member B1)
- Ehhadh (enoyl-Coenzyme A, hydratase/3-hydroxyacyl Coenzyme A dehydrogenase)
- Setmar (SET domain without mariner transposase fusion)
- Bbox1 (gamma-butyrobetaine hydroxylase 1)
- Kmt5b (lysine methyltransferase 5B)
- Setd7 (SET domain containing (lysine methyltransferase) 7)
- Prdm9 (PR domain containing 9)
- Gcdh (glutaryl-Coenzyme A dehydrogenase)
- Plod2 (procollagen lysine, 2-oxoglutarate 5-dioxygenase 2)
- Kmt2e (lysine (K)-specific methyltransferase 2E)
- Dlst (dihydrolipoamide S-succinyltransferase)
- Kmt2c (lysine (K)-specific methyltransferase 2C)
- Setdb2 (SET domain, bifurcated 2)
- Kmt2b (lysine (K)-specific methyltransferase 2B)
- Kmt2d (lysine (K)-specific methyltransferase 2D)
- Nsd3 (nuclear receptor binding SET domain protein 3)
- Acat1 (acetyl-Coenzyme A acetyltransferase 1)
- Camkmt (calmodulin-lysine N-methyltransferase)
- Kmt5a (lysine methyltransferase 5A)
- Nsd2 (nuclear receptor binding SET domain protein 2)
- Ehmt1 (euchromatic histone methyltransferase 1)
- Dhtkd1 (dehydrogenase E1 and transketolase domain containing 1)
- Prdm6 (PR domain containing 6)
- Hykk (hydroxylysine kinase 1)
- Kmt5c (lysine methyltransferase 5C)
- Gm45935 (predicted gene, 45935)
- Hadh (hydroxyacyl-Coenzyme A dehydrogenase)
- Pipox (pipecolic acid oxidase)
- Aass (aminoadipate-semialdehyde synthase)
- Phykpl (5-phosphohydroxy-L-lysine phospholyase)
- Aldh3a2 (aldehyde dehydrogenase family 3, subfamily A2)
- Setd2 (SET domain containing 2)
- Setd1b (SET domain containing 1B)
- Aldh9a1 (aldehyde dehydrogenase 9, subfamily A1)
- Plod3 (procollagen-lysine, 2-oxoglutarate 5-dioxygenase 3)
- Ash1l (ASH1 like histone lysine methyltransferase)
- Setdb1 (SET domain, bifurcated 1)
- Setd1a (SET domain containing 1A)
- Echs1 (enoyl Coenzyme A hydratase, short chain, 1, mitochondrial)
- Plod1 (procollagen-lysine, 2-oxoglutarate 5-dioxygenase 1)
- Hadha (hydroxyacyl-CoA dehydrogenase trifunctional multienzyme complex subunit alpha)
- Dld (dihydrolipoamide dehydrogenase)
- Ezh2 (enhancer of zeste 2 polycomb repressive complex 2 subunit)
- Colgalt1 (collagen beta(1-O)galactosyltransferase 1)
- Kmt2a (lysine (K)-specific methyltransferase 2A)
- Setd3 (SET domain containing 3)
- Aadat (aminoadipate aminotransferase)
- Suv39h2 (suppressor of variegation 3-9 2)
- Aldh2 (aldehyde dehydrogenase 2, mitochondrial)
- Tmlhe (trimethyllysine hydroxylase, epsilon)
- Prdm2 (PR domain containing 2, with ZNF domain)
- Ehmt2 (euchromatic histone lysine N-methyltransferase 2)
- Ezh1 (enhancer of zeste 1 polycomb repressive complex 2 subunit)
- Colgalt2 (collagen beta(1-O)galactosyltransferase 2)
- Acat2 (acetyl-Coenzyme A acetyltransferase 2)
- Suv39h1 (suppressor of variegation 3-9 1)
- Nsd1 (nuclear receptor-binding SET-domain protein 1)
- Aldh7a1 (aldehyde dehydrogenase family 7, member A1)
- Dot1l (DOT1 like histone lysine methyltransferase)
